Organism: Caenorhabditis elegans
Source: Gene Ontology annotations
Aspect: biological process
Evidence codes: IMP mutant phenotype

Genes annotated directly (1):
- let-413 (PDZ domain-containing protein;Protein Scribble homolog let-413): involved in, IMP PMID:15063180

GO term: regulation of intermediate filament polymerization or depolymerization
Any process that modulates the frequency, rate or extent of the assembly or disassembly of intermediate filaments by the addition or removal of monomers from a filament; this usually occurs through the opposing action of kinases and phosphatases.
Identifier: GO:0045108
Parent terms: is a regulation of cellular component organization
Regulates: regulates intermediate filament polymerization or depolymerization
